Organism: Homo sapiens
Source: Enrichr library Human Phenotype Ontology
Set type: genes associated with a phenotype
Resource: http://www.human-phenotype-ontology.org/

Genes (9):
- DPM2 (dolichyl-phosphate mannosyltransferase subunit 2, regulatory)
- SPG21 (SPG21 abhydrolase domain containing, maspardin)
- PSEN1 (presenilin 1)
- DNMT1 (DNA methyltransferase 1)
- ST3GAL3 (ST3 beta-galactoside alpha-2,3-sialyltransferase 3)
- TREM2 (triggering receptor expressed on myeloid cells 2)
- MAPT (microtubule associated protein tau)
- PIEZO2 (piezo type mechanosensitive ion channel component 2)
- TYROBP (transmembrane immune signaling adaptor TYROBP)

Gene list: Primitive reflexes (palmomental, snout, glabellar) (HP:0002476)
